Organism: Homo sapiens
Source: ChEA3 tissue library, liver
Content: genes co-expressed with the factor in samples of this tissue

Co-expressed genes (300):
ARL5B, MAK16, TMEM217, NIP7, LTV1, SRSF3, ITPRIPL1, SEH1L, UTP3, GAR1, NOLC1, ABCE1, RP11-182I10.2, RP11-62C3.8, SPATA2P1, GTPBP4, ZNF274, AEN, RP3-468K18.6, ARF6, AKIRIN1, ETF1, LIN28B, OGFOD1, INPP5D,
ZBTB2, PSMD12, CEBPZ, IL1RN, H2AZP3, YRDC, OR52N5, CH17-13I23.1, RP11-23J9.3, AC090154.1, IRF1, DHX15, LSM3P2, NFYAP1, PPAT, PTPN7, RP11-578F21.10, TRMT6, ACTR3, GSPT1, TGIF2, RFXAP, LIM2, MIDEAS, DDX21,
KLF6, TRDJ3, DDX27, RAB39B, ACTR2, SRSF10, AC010894.4, KIR2DS2, TRA2B, TEX10, HCG4P3, DDX5, CRY1, RP11-335E8.1, RP11-673E1.3, SHLD3, CDC42P5, GNL2, EIF4A2P1, HNRNPA3P15, IGHV7-34-1, LCP1, PIM1, BACH1, DND1P1,
CDK5R1, SNRPGP10, TMX2P1, RP11-61G24.1, CBFB, RAC1P8, RP11-367H5.8, RP11-277P12.6, ELOCP22, SLC38A2, PHB1P9, OR2F1, USP17L10, USP17L3, SRIP2, VN2R19P, CHD1, CTD-2027G2.1, SLC7A5P1, DNTTIP2, RP11-441A11.1, RPL39P, RBM39, RP11-328L11.1, SSB,
OR11G1P, RP11-567G24.1, CH17-262O2.2, RP11-397E7.2, MPHOSPH10, SDC4, KRT73, MIXL1, CCL4, AC016716.1, GZF1, NDUFA5P11, SNIP1, RP11-419M24.5, RP11-587P21.1, DDX18, AC027612.3, TXK, PTBP1P, TSC22D2, NUCLEOLIN, RPS26P54, RP3-418A9.3, PDCD4, SNX5,
PUM3, WDR12, RP11-632K20.8, RPS12, RIOK1, HMGN2P18, CEMIP2, SRPK1, DDX1, SENP6, TCP1, XRN2, CTRL, TAF1B, AMZ2P2, ZC3H15, PPRC1, ZBTB43, ELF2, ZNF800, RANP6, RP11-244N20.7, EXOSC9, DDX3X, IGKV1D-17,
ARL5A, RAB27A, NOL11, TTC27, AC013474.4, AC007318.5, GZMA, NANP, NAA15, MTCO2P2, PIM2, WTAP, RP11-402J7.2, SRSF5, VN1R82P, RP4-742C19.12, HNRNPA1P67, IL2RB, MAFF, CCL4L2, EGLN3P1, YPEL2, MRGPRX2, RP11-274E7.2, SDAD1,
RP11-807C20.2, CCNH, TRGC1, OR52N1, TXNP4, ASB14, TFAM, LSM3P3, NCR1, USP7, OR52E7P, BYSL, MCL1, SMARCA5, PCNPP1, ASNSD1, TMEM256P2, LYAR, KARS1, TRAJ33, CHUK, HES6, BCLAF1, SMC5, MDM2,
SPN, JAKMIP1, RPL21P39, OR8B2, MCTP2, AMD1, RP11-16E23.4, CCNJ, RP11-270C12.3, GZMM, CD247, UTP15, DHX36, RPS3AP35, PPIAP2, RP4-595K12.2, SPRY2, NGDN, RP11-42D20.1, PRPF40A, ADNP2, RP11-154D3.1, AC021876.4, NAA16, BUB3,
TRGV5P, ZNF530, CACNA2D4, RBM12, USP17L4, PNRC1, GSC, NT5CP2, SDE2, CTD-2012J19.2, PVRIG, CREM, FBXO5, KLRK1, HSP90AB1, EIF5, AC026271.5, E2F6, SERTAD1, PSME4, PHLDA1, INTS6L, SRSF7, EIF4EP1, CCDC59,
RPS27A, MTCO3P42, UBE2D3, TUBB8P2, TRBJ1-5, RPS15AP1, ADCY7, RND1, RP11-175P19.2, ASB1, RP11-309P22.1, UTP6, PNO1, EPOP, RSL1D1, RRN3, IQCB1, ZNF121, SRFBP1, BRD7, PDCD11, GPR174, CKS1BP6, DAP3P2, R3HDM2P2,
AC026150.6, RP1-190J20.2, P2RX5, TCF3P1, CWC22, RP11-86K22.1, KLRF1, POLG2, ITGA4, SYTL3, AP000351.13, TRDC, RSL24D1, HNRNPA3P2, AP4E1, H2AC9P, PIGY, ZNF830, LBR, AC068522.4, HSPD1, TSR1, OR5H2, HNRNPR, KLRG1

Transcription factor: ZNF878 (zinc finger protein 878)
